Organism: Drosophila melanogaster
Source: Alliance of Genome Resources curated wild-type expression

Genes expressed here (1):
- VGlut (Vesicular glutamate transporter): (adult stage, in situ reporter) PMID:21573163

Structure: transmedullary neuron vGlutTmnew1
Transmedullary neuron that terminates in lobula layers 2 and 3. It also has arborizations in medulla layers M2, M4, M5, M6 and M7. It is a glutamatergic neuron (Raghu and Borst, 2011).
Identifier: FBbt:00110090
Synonyms: vGlutTmnew1
Parent terms: is a transmedullary neuron; is a adult glutamatergic neuron
